# abolished cell population growth on dipeptide nitrogen source

Organism: Schizosaccharomyces pombe
Source: PomBase single-locus phenotype annotations

A vegetative cell population growth phenotype in which a cell population does not grow in a medium containing a dipeptide such as Leu-Ala as the nitrogen source.

Genes whose perturbation gives this phenotype (2):
- ptr2 (PTR family peptide transporter): ptr2delta (deletion, cell growth assay) PMID:22226946
- ubr11 (ubiquitin-protein ligase E3 Ubr11): ubr11delta (deletion, cell growth assay) PMID:22226946

Identifier: FYPO:0001576
Synonyms: abolished vegetative cell population growth on dipeptide nitrogen source; cell population growth on dipeptide nitrogen source abolished
Parent terms: is a abolished vegetative cell population growth
